GO term: mammary gland duct morphogenesis
Species: Mus musculus
Database: Gene Ontology annotations
Description: The process in which anatomical structures of the mammary ducts are generated and organized. Mammary ducts are epithelial tubes that transport milk.
Identifier: GO:0060603
Parent terms: is a epithelial tube morphogenesis; part of mammary gland morphogenesis; part of mammary gland epithelium development
Child terms with annotated genes: branching involved in mammary gland duct morphogenesis (27); mammary gland bud morphogenesis (4); mammary duct terminal end bud growth (8)
Aspect: biological process
Evidence codes: IGI genetic interaction; IMP mutant phenotype

Genes annotated directly (10):
- Csmd1 (CUB and Sushi multiple domains 1): acts upstream of or within, IMP PMID:33530646
- Gli2 (GLI-Kruppel family member GLI2): acts upstream of or within, IMP PMID:11783999
- Lrp5 (low density lipoprotein receptor-related protein 5): acts upstream of or within, IGI with Lrp6 PMID:19503830
- Lrp6 (low density lipoprotein receptor-related protein 6): acts upstream of or within, IGI with Lrp5 PMID:19503830
- Nr3c1 (nuclear receptor subfamily 3, group C, member 1): acts upstream of or within, IMP PMID:12198239
- Ntn1 (netrin 1): acts upstream of or within, IGI with Slit2 PMID:16439476
- Perp (PERP, TP53 apoptosis effector): involved in, IMP PMID:22515648
- Ptch1 (patched 1): acts upstream of or within, IMP PMID:10529434
- Scrib (scribbled planar cell polarity): involved in, IMP PMID:19041750
- Slit2 (slit guidance ligand 2): acts upstream of or within, IGI with Ntn1 PMID:16439476; IMP PMID:16439476

Further genes annotated to more specific terms (31):
Ddr1, Med1, Slc12a2, Areg, Fgf10, Msx2, Pml, Tfap2c, Ahr, Sostdc1, Esr1, Tgfb1, Ccl11, Tbx3, Ar, Wnt5a, Pgr, Vdr, Fgfr2, Mst1, Pthlh, Ncoa3, Csf1, Epha2, Src,
Kdm5b, Etv4, Btrc, Robo1, Wnt4, Phb2
